TMEM205 (Homo sapiens): relations recorded in curated interaction databases

TMEM205 interacts with AGR2 (BioGRID) [PMID 30575818]; AK2 (BioGRID) [PMID 31536960]; ARL6IP6 (IntAct/BioGRID) [PMID 32296183]; ATG2A (IntAct) [PMID 31412244]; B4GALT3 (BioGRID) [PMID 26186194]; BNIP3 (IntAct/BioGRID) [PMID 32296183]; CD1B (BioGRID) [PMID 26186194]; CD27 (BioGRID) [PMID 33961781]; CLEC4E (BioGRID) [PMID 33961781]; CLUAP1 (BioGRID) [PMID 29615496]; COMT (IntAct/BioGRID) [PMID 32296183, 33961781]; COQ9 (BioGRID) [PMID 27499296]; CORO1A (IntAct/BioGRID) [PMID 28514442, 33961781]; ECSCR (BioGRID) [PMID 33961781]; ERAP1 (BioGRID) [PMID 33961781]; ESR1 (IntAct/BioGRID) [PMID 31527615]; ESR2 (BioGRID) [PMID 29509190]; FXYD6 (BioGRID) [PMID 32296183]; GDPD5 (IntAct/BioGRID) [PMID 28514442]; GLA (BioGRID) [PMID 33961781]; GOSR2 (IntAct/BioGRID) [PMID 32296183]; HMOX2 (IntAct/BioGRID) [PMID 26186194, 28514442, 33961781]; HTT (IntAct) [PMID 32814053]; IL9R (BioGRID) [PMID 26186194]; LMAN2 (BioGRID) [PMID 33961781].
TMEM205 interacts with MGST3 (BioGRID) [PMID 31536960]; NAT8B (BioGRID) [PMID 33961781]; NDUFA3 (IntAct/BioGRID) [PMID 32296183]; NDUFA4 (BioGRID) [PMID 27499296]; NRG1 (BioGRID) [PMID 26186194]; PKM (BioGRID) [PMID 31536960]; PLN (IntAct/BioGRID) [PMID 32296183]; PLXNC1 (BioGRID) [PMID 33961781]; PRDX5 (BioGRID) [PMID 31536960]; RAMP3 (BioGRID) [PMID 33961781]; RBP4 (IntAct/BioGRID) [PMID 28514442, 33961781]; RNF4 (BioGRID) [PMID 29180619]; RNF43 (BioGRID) [PMID 35676246]; SLC18A1 (BioGRID) [PMID 26186194]; SLC25A20 (BioGRID) [PMID 31536960]; SLC25A3 (BioGRID) [PMID 31536960]; SLC51B (BioGRID) [PMID 33961781]; SMAGP (IntAct/BioGRID) [PMID 32296183]; STX6 (IntAct/BioGRID) [PMID 32296183]; STX7 (IntAct/BioGRID) [PMID 32296183]; STX8 (IntAct/BioGRID) [PMID 32296183]; TMEM11 (IntAct/BioGRID) [PMID 32296183]; TMEM140 (IntAct/BioGRID) [PMID 32296183]; TMEM52B (IntAct/BioGRID) [PMID 26186194, 28514442, 33961781]; TOMM40 (BioGRID) [PMID 31536960].
TMEM205 interacts with TP53 (BioGRID) [PMID 32807901]; TPM2 (IntAct/BioGRID) [PMID 28514442]; TRDN (IntAct/BioGRID) [PMID 28514442, 33961781]; TREX1 (IntAct/BioGRID) [PMID 32296183]; TRIM67 (BioGRID) [PMID 36215168]; TSPAN10 (BioGRID) [PMID 33961781]; TSPAN15 (BioGRID) [PMID 33961781]; TXN2 (BioGRID) [PMID 31536960]; VAMP4 (IntAct/BioGRID) [PMID 32296183]; VDAC2 (BioGRID) [PMID 31536960]; VDAC3 (BioGRID) [PMID 31536960]; VNN1 (BioGRID) [PMID 33961781]; VRK2 (IntAct/BioGRID) [PMID 32296183]; WDR5 (BioGRID) [PMID 33022573].